Organism: Caenorhabditis elegans
Source: WormEnrichr library GO Biological Process GeneRIF Predicted zscore
Set type: genes predicted for the term from their co-expression with genes already linked to it

Genes (200):
abce-1, acaa-2, acdh-3, adsl-1, apy-1, arp-6, asg-2, atad-3, atn-1, atp-2, atrn-1, B0272.3, bca-2, bli-4, C05D11.1, C11D2.7, C16A3.5, C25H3.14, C25H3.7, C37C3.9, C44B7.11, C47B2.9, cdh-7, cid-1, clk-1,
clpp-1, col-166, col-169, coq-5, coq-8, cox-15, cox-18, cpsf-1, cua-1, daf-9, dap-3, ddl-3, ddx-27, dhcr-24, dhgd-1, dhs-30, djr-1.1, dkc-1, dnpp-1, dod-18, dpf-4, drh-1, dyci-1, ech-1.2, ech-5,
eftu-2, eif-2Bepsilon, eif-3.C, erh-1, F13G3.7, F13H10.3, F14E5.2, F19B6.1, F26H9.5, F33H2.6, F35H10.6, F40F8.1, F46H5.3, F48E8.3, F54A3.5, F58H1.8, faah-4, fars-1, fkb-8, fum-1, gas-1, golg-2, got-2.1, got-2.2, gsr-1,
gtap-1, haf-3, haf-6, haf-9, helq-1, hmgs-1, hpo-13, hxk-3, idh-2, imp-1, K05C4.5, lelo-1, let-721, let-754, lhgd-1, lnkn-1, lonp-1, mboa-6, mccc-2, mecr-1, mett-10, mig-23, mpc-2, mppa-1, mrpl-11,
mrpl-19, mrpl-22, mrpl-30, mrpl-4, mrpl-41, mrpl-46, mrpl-50, mrps-14, mrps-18B, mrps-21, mrps-22, mrps-27, mrps-30, mrps-31, mrps-35, ndab-2, ndua-12, ndub-10, nduf-11, nduf-5, nduf-9, nfs-1, npp-20, nra-4, nuo-1,
nuo-2, nuo-4, nuo-5, odr-4, oef-1, ostb-1, pam-1, panl-2, patr-1, pcca-1, pfk-1.1, pgs-1, popl-5, ppgn-1, ppk-3, prdx-3, psme-3, qars-1, R02D5.8, R05D3.6, R119.3, R144.12, R151.10, R166.2, R74.7,
rad-8, rars-1, ribo-1, rpn-10, rpn-12, rpt-2, rpt-3, rsa-1, ruvb-2, sars-2, slc-30A5, spcs-3, stt-3, syf-1, T02G5.7, T07F12.2, T13H5.8, T16G1.9, T16G12.6, T25B9.9, T25G3.3, tag-123, tag-307, tald-1, tba-4,
tmem-120, toc-1, tomm-70, trd-1, tufm-2, ubc-7, ubh-3, ucr-2.2, uggt-1, ugt-58, uso-1, usp-14, vps-16, vps-41, W04E12.7, W10C8.5, wdfy-2, Y106G6H.6, Y116A8C.27, Y18H1A.4, Y37E3.17, Y39A1A.20, Y45F10D.7, Y69A2AR.16, ZC262.5

Gene list: cristae formation (GO:0042407)
